Organism: Homo sapiens
Source: Harmonizome dataset DGIdb Drug Targets 2026
Set type: drug
Association: protein-drug associations by data aggregation and curation
Measurement: association by data aggregation

Genes (11):
PIN1, ATM, WRN, POLH, APEX1, FEN1, POLI, POLK, BAZ2B, KDM4A, VDR

Gene set: PROTOPORPHYRIN DISODIUM
Link: https://dgidb.org/results?searchType=drug&searchTerms=PROTOPORPHYRIN DISODIUM
